Organism: Mus musculus
Source: MSigDB 2026.2.Mm, GO biological process

Members (108):
- Pla2g4e (phospholipase A2, group IVE)
- Arhgap44 (Rho GTPase activating protein 44)
- Rab11fip4 (RAB11 family interacting protein 4 (class II))
- Snx27 (sorting nexin family member 27)
- Epg5 (ectopic P-granules 5 autophagy tethering factor)
- Wipf3 (WAS/WASL interacting protein family, member 3)
- Ehd4 (EH-domain containing 4)
- Rab17 (RAB17, member RAS oncogene family)
- Arhgap1 (Rho GTPase activating protein 1)
- Micall2 (MICAL-like 2)
- Entr1 (endosome associated trafficking regulator 1)
- Grip2 (glutamate receptor interacting protein 2)
- Sorl1 (sortilin-related receptor, LDLR class A repeats-containing)
- Trarg1 (trafficking regulator of GLUT4 (SLC2A4) 1)
- Vps53 (VPS53 GARP complex subunit)
- Rab8a (RAB8A, member RAS oncogene family)
- Myo5b (myosin VB)
- Vps26a (VPS26 retromer complex component A)
- Eps15 (EGFR pathway substrate 15)
- Vps39 (VPS39 HOPS complex subunit)
- Rab13 (RAB13, member RAS oncogene family)
- Washc1 (WASH complex subunit 1)
- Vti1a (vesicle transport through interaction with t-SNAREs 1A)
- Dennd1a (DENN domain containing 1A)
- Arhgap8 (Rho GTPase activating protein 8)
- Snx3 (sorting nexin 3)
- Snap23 (synaptosomal-associated protein 23)
- Arl4c (ADP-ribosylation factor-like 4C)
- Dnajc13 (DnaJ heat shock protein family (Hsp40) member C13)
- Rab11a (RAB11A, member RAS oncogene family)
- Eipr1 (EARP complex and GARP complex interacting protein 1)
- Aldh7a1 (aldehyde dehydrogenase family 7, member A1)
- Atp6ap1 (ATPase, H+ transporting, lysosomal accessory protein 1)
- Lrrc7 (leucine rich repeat containing 7)
- Actn2 (actinin alpha 2)
- Myo1d (myosin ID)
- Inpp5f (inositol polyphosphate-5-phosphatase F)
- Ankrd50 (ankyrin repeat domain 50)
- Rab14 (RAB14, member RAS oncogene family)
- Dennd1b (DENN domain containing 1B)
- Sec13 (SEC13 homolog, nuclear pore and COPII coat complex component)
- Hgs (HGF-regulated tyrosine kinase substrate)
- Stx11 (syntaxin 11)
- Vps35 (VPS35 retromer complex component)
- Ptpn23 (protein tyrosine phosphatase, non-receptor type 23)
- Snx30 (sorting nexin family member 30)
- Snx4 (sorting nexin 4)
- Gripap1 (GRIP1 associated protein 1)
- Ccdc22 (coiled-coil domain containing 22)
- Vps54 (VPS54 GARP complex subunit)
- Coro1a (coronin, actin binding protein 1A)
- Vps29 (VPS29 retromer complex component)
- Fcgr2b (Fc receptor, IgG, low affinity IIb)
- Rab12 (RAB12, member RAS oncogene family)
- Vps26c (VPS26 endosomal protein sorting factor C)
- Ehbp1 (EH domain binding protein 1)
- Acap2 (ArfGAP with coiled-coil, ankyrin repeat and PH domains 2)
- Atp9a (ATPase, class II, type 9A)
- Rab35 (RAB35, member RAS oncogene family)
- Mfsd8 (major facilitator superfamily domain containing 8)
- Grip1 (glutamate receptor interacting protein 1)
- Rab10 (RAB10, member RAS oncogene family)
- Snx12 (sorting nexin 12)
- Stx6 (syntaxin 6)
- Ehbp1l1 (EH domain binding protein 1-like 1)
- Ankrd27 (ankyrin repeat domain 27)
- Arf6 (ARF GTPase 6)
- Ndrg4 (N-myc downstream regulated gene 4)
- Mtmr4 (myotubularin related protein 4)
- Scrib (scribbled planar cell polarity)
- Rab7 (RAB7, member RAS oncogene family)
- Stx16 (syntaxin 16)
- Rab11b (RAB11B, member RAS oncogene family)
- Bltp1 (bridge-like lipid transfer protein family member 1)
- Rab11fip3 (RAB11 family interacting protein 3 (class II))
- Nsg1 (neuron specific gene family member 1)
- Popdc1 (popeye domain cAMP effector 1)
- Vps51 (VPS51 GARP complex subunit)
- Gga3 (golgi associated, gamma adaptin ear containing, ARF binding protein 3)
- Stx12 (syntaxin 12)
- Ccdc93 (coiled-coil domain containing 93)
- Vps35l (VPS35 endosomal protein sorting factor like)
- Snx7 (sorting nexin 7)
- Snf8 (SNF8, ESCRT-II complex subunit, homolog (S. cerevisiae))
- Dennd1c (DENN domain containing 1C)
- Cmtm6 (CKLF-like MARVEL transmembrane domain containing 6)
- Sh3tc2 (SH3 domain and tetratricopeptide repeats 2)
- Ehd1 (EH-domain containing 1)
- Lmtk2 (lemur tyrosine kinase 2)
- Zdhhc2 (zinc finger, DHHC domain containing 2)
- Sec16a (SEC16 homolog A, endoplasmic reticulum export factor)
- Vamp4 (vesicle-associated membrane protein 4)
- Vps52 (VPS52 GARP complex subunit)
- Sec23a (SEC23 homolog A, COPII coat complex component)
- Snx31 (sorting nexin 31)
- Rab8b (RAB8B, member RAS oncogene family)
- Mamdc4 (MAM domain containing 4)
- Ehd3 (EH-domain containing 3)
- Snx17 (sorting nexin 17)
- Scarb2 (scavenger receptor class B, member 2)
- Micall1 (microtubule associated monooxygenase, calponin and LIM domain containing -like 1)
- Dync1li1 (dynein cytoplasmic 1 light intermediate chain 1)
- Ehd2 (EH-domain containing 2)
- Vps13b (vacuolar protein sorting 13B)
- Akap5 (A kinase anchor protein 5)
- Vps50 (VPS50 EARP/GARPII complex subunit)
- Pla2g3 (phospholipase A2, group III)
- Commd1 (COMM domain containing 1)

Set: GOBP_ENDOCYTIC_RECYCLING
endocytic recycling
Exact source: GO:0032456
